MCF2L (Homo sapiens): relations recorded in curated interaction databases

MCF2L interacts with AGO1 (IntAct) [PMID 17932509]; AIMP2 (IntAct/BioGRID) [PMID 21900206]; APEX1 (BioGRID) [PMID 28986522]; ATF2 (BIND) [PMID 15546613]; CDC42 (BIND/BioGRID/HPRD) [PMID 11889037, 14701795, 31871319, 32203420]; CEBPB (BIND) [PMID 16054042]; CEBPG (BIND) [PMID 16054042]; CUL4B (BioGRID) [PMID 28225217]; DISC1 (IntAct) [PMID 31413325]; E2F1 (BIND) [PMID 11799067]; E2F4 (BIND) [PMID 11799067, 15525513, 15782160]; FKBP15 (IntAct) [PMID 31413325]; GNB1 (BioGRID) [PMID 10518015]; HNRNPL (BioGRID) [PMID 28611215]; HSP90B1 (IntAct/BioGRID) [PMID 30021884]; HSPE1 (IntAct/BioGRID) [PMID 30021884]; JUN (BIND) [PMID 15546613]; MYC (BIND) [PMID 15944709]; NR3C1 (BioGRID) [PMID 31182584]; NRF1 (BIND) [PMID 15525513]; POLR2A (BIND) [PMID 15899964]; PRKD2 (BioGRID) [PMID 30652415]; RABAC1 (IntAct/BioGRID) [PMID 21900206]; RAC1 (BioGRID/HPRD) [PMID 7957046, 14701795, 31871319, 32203420]; RBL2 (BIND) [PMID 15525513].
MCF2L interacts with RHOA (BIND/BioGRID/HPRD) [PMID 12006984, 32203420]; RHOG (HPRD) [PMID 12376551]; SMAD2 (IntAct) [PMID 20195357]; TAF1 (BIND) [PMID 15899964]; TOP3B (BioGRID) [PMID 35748872]; TRIM25 (BioGRID) [PMID 29117863]; VIRMA (BioGRID) [PMID 29507755]; WFS1 (IntAct) [PMID 32814053]; YAE1 (IntAct/BioGRID) [PMID 21900206].